# RNA import into nucleus

Organism: Saccharomyces cerevisiae S288C
Source: Gene Ontology annotations
Aspect: biological process
Evidence codes: IMP mutant phenotype

The import of RNA from the cytoplasm to the nucleus.

Genes annotated directly (2):
- RNA1 (GTPase-activating protein RNA1): involved in, IMP PMID:16040803
- MTR10 (mRNA transport regulator MTR10): involved in, IMP PMID:16040803; IMP PMID:17409072

Further genes annotated to more specific terms (4):
YDJ1, SIS1, SSA2, CSE1

Identifier: GO:0006404
Synonyms: RNA import into cell nucleus; RNA transport from cytoplasm to nucleus; RNA-nucleus import
Parent terms: is a RNA transport; is a import into nucleus
Child terms with annotated genes: tRNA import into nucleus (4); snRNA import into nucleus (2)
